polysyndactyly
Mus musculus, Mouse Genome Informatics, Mammalian Phenotype annotations of single-gene genotypes

greater than the normal complement of digits present on an autopod with interdigital webbing also present

Identifier: MP:0004083
Synonyms: polydactylous syndactyly; synpolydactyly
Parent terms: is a polydactyly; is a syndactyly

Genes whose perturbation gives this phenotype (21):
- Arl16 (ADP-ribosylation factor-like 16): Arl16<em1(IMPC)Ccpcz>/Arl16<em1(IMPC)Ccpcz>
- Cibar1 (CBY1 interacting BAR domain containing 1): Cibar1<tm1b(KOMP)Wtsi>/Cibar1<tm1b(KOMP)Wtsi> PMID:30395363
- Cpap (centrosome assembly and centriole elongation protein): Cpap<tm1a(EUCOMM)Wtsi>/Cpap<tm1a(EUCOMM)Wtsi> PMID:23166506
- Dbf (doublefoot): Dbf/Dbf<+> PMID:9062079
- Dh (dominant hemimelia): Dh/Dh<+>
- Gli3 (GLI-Kruppel family member GLI3): Gli3<tm1Urt>/Gli3<tm1Urt> PMID:23644062; Gli3<Xt-3H>/Gli3<+> PMID:6062373
- Hoxd13 (homeobox D13): Hoxd13<Dyc>/Hoxd13<Dyc> PMID:19546318
- Ift122 (intraflagellar transport 122): Mbd4/Ift122<tm1Abc>/Mbd4/Ift122<tm1Abc> PMID:19000668
- Lrp4 (low density lipoprotein receptor-related protein 4): Lrp4<dan>/Lrp4<dan> PMID:16517118; Lrp4<mdig>/Lrp4<mdig> PMID:16517118
- M2.8.3Djba: M2.8.3Djba/M2.8.3Djba<+> PMID:14499351
- Mbd4 (methyl-CpG binding domain protein 4): Mbd4/Ift122<tm1Abc>/Mbd4/Ift122<tm1Abc> PMID:19000668
- Os (oligosyndactylism): Os/Os<+>
- Pax1 (paired box 1): Pax1<un-ex>/Pax1<un-ex>
- Pax9 (paired box 9): Pax9<tm1Rbal>/Pax9<tm1Rbal> PMID:9732271
- Pitx1 (paired-like homeodomain transcription factor 1): Pitx1<em1(IMPC)Wtsi>/Pitx1<+>
- Ps (polysyndactyly): Ps/Ps<+> PMID:4309830
- Rgsc396: Rgsc396/Rgsc396<+>
- Sfrp2 (secreted frizzled-related protein 2): Sfrp2<tm1Ktas>/Sfrp2<tm1Ktas> PMID:18729207
- Spry4 (sprouty RTK signaling antagonist 4): Spry4<tm1Ayos>/Spry4<tm1Ayos> PMID:17156747
- Tyro3 (TYRO3 protein tyrosine kinase 3): Tyro3<em1(IMPC)Ccpcz>/Tyro3<em1(IMPC)Ccpcz>
- Wdr35 (WD repeat domain 35): Wdr35<tm2a(EUCOMM)Hmgu>/Wdr35<yeti> PMID:21473986; Wdr35<yeti>/Wdr35<yeti> PMID:21473986
